Organism: Homo sapiens
Source: Harmonizome dataset MiRTarBase microRNA Targets
Set type: microRNA
Association: target gene-microRNA associations from low-throughput or high-throughput microRNA targeting studies
Measurement: association by data aggregation

Genes (24):
- DYRK1B (dual specificity tyrosine phosphorylation regulated kinase 1B)
- H2AC18 (H2A clustered histone 18)
- LSM14A (LSM14A mRNA processing body assembly factor)
- CYCS (cytochrome c, somatic)
- PCDHA2 (protocadherin alpha 2)
- ITSN2 (intersectin 2)
- EDC3 (enhancer of mRNA decapping 3)
- SEC14L1 (SEC14 like lipid binding 1)
- SNRPA (small nuclear ribonucleoprotein polypeptide A)
- LDHA (lactate dehydrogenase A)
- RHOA (ras homolog family member A)
- TTL (tubulin tyrosine ligase)
- ATXN7L3B (ataxin 7 like 3B)
- TUBB (tubulin beta class I)
- RARG (retinoic acid receptor gamma)
- MT-CO3 (mitochondrially encoded cytochrome c oxidase III)
- AXIN1 (axin 1)
- ATG7 (autophagy related 7)
- VDAC1 (voltage dependent anion channel 1)
- MT-ND1 (mitochondrially encoded NADH dehydrogenase 1)
- EIF3C (eukaryotic translation initiation factor 3 subunit C)
- AGO1 (argonaute RISC component 1)
- TSPYL1 (TSPY like 1)
- SCRN1 (secernin 1)

Set: hsa-miR-320c
Link: http://mirtarbase.mbc.nctu.edu.tw/php/detail.php?mirtid=MIRT036155
